MP_HEART_HEMORRHAGE
Mus musculus, MSigDB 2026.2.Mm, Mammalian Phenotype Ontology

bleeding into the heart

Exact source: MP:0009698

Members (56):
Actn4, Adamts3, Alg3, Ankrd17, Braf, Carm1, Casp8, Cbfb, Ccm2, Commd9, Cpt2, Cxadr, Cyp11a1, Dsg2, F2, F2r, F7, Fbn1, Flt4, Gab1, Hacd2, Hand1, Heg1, Hopx, Hspg2,
Ift140, Igf2r, Itga4, Itgb8, Jup, Lats2, Lmf1, Lpar4, Mus81, Myh10, Naca, Pkd1, Pkp2, Prmt7, Rheb, Rtel1, Runx1, Spty2d1, Ssr2, T, Tab1, Tcf21, Tdg, Tgfbr1, Tgfbr2,
Tmsb4x, Traf7, Wasf2, Wnk1, Wt1, Xiap
